Organism: Mus musculus
Source: TFLink, small-scale evidence

Targets (21):
- Acp5 (acid phosphatase 5, tartrate resistant): chromatin immunoprecipitation assay, inferred by curator [GTRD, TRRUST]; PMID 29087512, 15314684, 27924024
- Bace1 (beta-site APP cleaving enzyme 1): inferred by curator [TRRUST]; PMID 18081741, 29087512
- Bcl2a1a (B cell leukemia/lymphoma 2 related protein A1a): inferred by curator [TRRUST]; PMID 29087512, 18182578
- Ccna2 (cyclin A2): inferred by curator [TRRUST]; PMID 29087512, 17637565
- Ccr9 (C-C motif chemokine receptor 9): inferred by curator [TRRUST]; PMID 21148038, 29087512
- Csf2 (colony stimulating factor 2 (granulocyte-macrophage)): inferred by curator [TRRUST]; PMID 29087512, 8668213
- Cx3cr1 (C-X3-C motif chemokine receptor 1): inferred by curator [TRRUST]; PMID 15347678, 29087512
- Egr3 (early growth response 3): chromatin immunoprecipitation assay, inferred by curator [GTRD, TRRUST]; PMID 29087512, 27924024, 10755616
- Icos (inducible T cell co-stimulator): inferred by curator [TRRUST]; PMID 17986443, 29087512
- Ifng (interferon gamma): inferred by curator [TRRUST]; PMID 29087512, 10894164, 11520798
- Il10 (interleukin 10): inferred by curator [TRRUST]; PMID 18962896, 29087512
- Il12b (interleukin 12b): inferred by curator [TRRUST]; PMID 12876285, 29087512
- Il13 (interleukin 13): inferred by curator [TRRUST]; PMID 15229217, 29087512
- Il2 (interleukin 2): inferred by curator [TRRUST]; PMID 29087512, 16168555, 8668213, 9547358
- Il21 (interleukin 21): inferred by curator [TRRUST]; PMID 29087512, 15684054
- Il2ra (interleukin 2 receptor, alpha chain): inferred by curator [TRRUST]; PMID 29087512, 9763616
- Il31 (interleukin 31): inferred by curator [TRRUST]; PMID 25595785, 29087512
- Il4 (interleukin 4): inferred by curator [TRRUST]; PMID 25037220, 11956291, 9200436, 10894164, 29087512, 8668213
- Il9 (interleukin 9): inferred by curator [TRRUST]; PMID 29087512, 22427656
- Nfatc1 (nuclear factor of activated T cells, cytoplasmic, calcineurin dependent 1): inferred by curator [TRRUST]; PMID 29087512, 16275763
- Tnf (tumor necrosis factor): chromatin immunoprecipitation assay, inferred by curator [GTRD, TRRUST]; PMID 29087512, 8668213, 27924024

Transcription factor: Nfatc2 (nuclear factor of activated T cells, cytoplasmic, calcineurin dependent 2)
